GO term: phosphodiesterase I activity
Species: Candida dubliniensis CD36
Database: Gene Ontology annotations
Description: Catalysis of the sequential hydrolytic removal of 5'-nucleotides from the 3'-hydroxy termini of 3'-hydroxy-terminated oligonucleotides.
Identifier: GO:0004528
Parent terms: is a exonuclease activity; is a phosphoric diester hydrolase activity
Aspect: molecular function
Evidence codes: IEA electronic annotation

Genes annotated directly (1):
- APN2 (DNA-(apurinic or apyrimidinic site) lyase): enables, IEA
